# Wolfram syndrome ORPHA:3463

Organism: Homo sapiens
Source: Enrichr library Orphanet Augmented 2021
Set type: genes associated with a disease
Resource: http://www.orphadata.org/

Genes (102):
- B4GAT1 (beta-1,4-glucuronyltransferase 1)
- CISD2 (CDGSH iron sulfur domain 2)
- CISD1 (CDGSH iron sulfur domain 1)
- STRAP (serine/threonine kinase receptor associated protein)
- MTCH2 (mitochondrial carrier 2)
- YWHAQ (tyrosine 3-monooxygenase/tryptophan 5-monooxygenase activation protein theta)
- GOT1 (glutamic-oxaloacetic transaminase 1)
- ARL3 (ARF like GTPase 3)
- NDUFC2 (NADH:ubiquinone oxidoreductase subunit C2)
- UGDH (UDP-glucose 6-dehydrogenase)
- NME2 (NME/NM23 nucleoside diphosphate kinase 2)
- MOCS2 (molybdenum cofactor synthesis 2)
- RPL26L1 (ribosomal protein L26 like 1)
- MORF4L2 (mortality factor 4 like 2)
- COPRS (coordinator of PRMT5 and differentiation stimulator)
- PSMD10 (proteasome 26S subunit, non-ATPase 10)
- NME1 (NME/NM23 nucleoside diphosphate kinase 1)
- VDAC1 (voltage dependent anion channel 1)
- C1orf53 (chromosome 1 open reading frame 53)
- ARF4 (ARF GTPase 4)
- PPIC (peptidylprolyl isomerase C)
- FAHD1 (FAH domain containing oxaloacetate decarboxylase 1)
- NDUFA8 (NADH:ubiquinone oxidoreductase subunit A8)
- SRPRB (SRP receptor subunit beta)
- CENPS (centromere protein S)
- MRPL15 (mitochondrial ribosomal protein L15)
- DSTN (destrin, actin depolymerizing factor)
- ECHS1 (enoyl-CoA hydratase, short chain 1)
- GNG12 (G protein subunit gamma 12)
- STOML2 (stomatin like 2)
- GCSH (glycine cleavage system protein H)
- SPR (sepiapterin reductase)
- RIDA (reactive intermediate imine deaminase A)
- PSMD14 (proteasome 26S subunit, non-ATPase 14)
- TBCA (tubulin folding cofactor A)
- PAIP1 (poly(A) binding protein interacting protein 1)
- PCBD1 (pterin-4 alpha-carbinolamine dehydratase 1)
- UQCRQ (ubiquinol-cytochrome c reductase complex III subunit VII)
- MRPL17 (mitochondrial ribosomal protein L17)
- HIGD1A (HIG1 hypoxia inducible domain family member 1A)
- TMEM14A (transmembrane protein 14A)
- COX16 (cytochrome c oxidase assembly factor COX16)
- PEBP1 (phosphatidylethanolamine binding protein 1)
- APOO (apolipoprotein O)
- HINT1 (histidine triad nucleotide binding protein 1)
- ADH5 (alcohol dehydrogenase 5 (class III), chi polypeptide)
- B9D1 (B9 domain containing 1)
- CALU (calumenin)
- DPY30 (dpy-30 histone methyltransferase complex regulatory subunit)
- KDELR2 (KDEL endoplasmic reticulum protein retention receptor 2)
- MORN2 (MORN repeat containing 2)
- PRDX1 (peroxiredoxin 1)
- YWHAE (tyrosine 3-monooxygenase/tryptophan 5-monooxygenase activation protein epsilon)
- PDZD11 (PDZ domain containing 11)
- CLDN12 (claudin 12)
- PSMD1 (proteasome 26S subunit, non-ATPase 1)
- RAN (RAN, member RAS oncogene family)
- NDFIP2 (Nedd4 family interacting protein 2)
- SCOC (short coiled-coil protein)
- PLS3 (plastin 3)
- PSMB5 (proteasome 20S subunit beta 5)
- NDUFAB1 (NADH:ubiquinone oxidoreductase subunit AB1)
- DYNLL1 (dynein light chain LC8-type 1)
- POMP (proteasome maturation protein)
- RCN1 (reticulocalbin 1)
- ZDHHC9 (zDHHC palmitoyltransferase 9)
- TMED2 (transmembrane p24 trafficking protein 2)
- PRDX4 (peroxiredoxin 4)
- TMEM14C (transmembrane protein 14C)
- MRPL51 (mitochondrial ribosomal protein L51)
- CETN2 (centrin 2)
- PPIL1 (peptidylprolyl isomerase like 1)
- GGH (gamma-glutamyl hydrolase)
- TOMM5 (translocase of outer mitochondrial membrane 5)
- NDUFS5 (NADH:ubiquinone oxidoreductase subunit S5)
- COXFA4 (cytochrome c oxidase associated subunit FA4)
- COA3 (cytochrome c oxidase assembly factor 3)
- HSPE1 (heat shock protein family E (Hsp10) member 1)
- TMEM9 (transmembrane protein 9)
- NSDHL (NAD(P) dependent 3-beta-hydroxysteroid dehydrogenase NSDHL)
- MTX2 (metaxin 2)
- TFG (trafficking from ER to golgi regulator)
- TUBG1 (tubulin gamma 1)
- NDUFAF2 (NADH:ubiquinone oxidoreductase complex assembly factor 2)
- ARPC1A (actin related protein 2/3 complex subunit 1A)
- GLO1 (glyoxalase I)
- RHEB (Ras homolog, mTORC1 binding)
- GOT2 (glutamic-oxaloacetic transaminase 2)
- ERG28 (ergosterol biosynthesis 28 homolog)
- THAP10 (THAP domain containing 10)
- CNIH1 (cornichon family member 1)
- PDIA6 (protein disulfide isomerase family A member 6)
- SNX7 (sorting nexin 7)
- PPIA (peptidylprolyl isomerase A)
- BCAR1 (BCAR1 scaffold protein, Cas family member)
- PFN2 (profilin 2)
- KIAA1191 (KIAA1191)
- TCEAL4 (transcription elongation factor A like 4)
- WFS1 (wolframin ER transmembrane glycoprotein)
- CD276 (CD276 molecule)
- ARL1 (ARF like GTPase 1)
- PRDX3 (peroxiredoxin 3)
